Organism: Salmonella enterica Typhimurium LT2
Source: iModulonDB, dataset core
Method: independent component analysis of an RNA expression compendium
Expression variance explained: 3.68%

Member genes:
- STM1328: putative outer membrane protein [Function unknown]
- sprB (STM2866): transcriptional regulator [Transcription]
- STM2868: putative cytoplasmic protein
- orgA (STM2869): putative flagellar biosynthesis/type III secretory pathway protein [Function unknown]
- STM2870: putative inner membrane protein [Function unknown]
- prgK (STM2871): cell invasion protein [Intracellular trafficking, secretion, and vesicular transport]
- prgJ (STM2872): cytoplasmic cell invasion protein
- prgI (STM2873): cytoplasmic cell invasion protein [Function unknown]
- prgH (STM2874): cell invasion protein [Function unknown]
- hilD (STM2875): regulatory helix-turn-helix proteins, araC family [Transcription]
- hilA (STM2876): invasion genes transcription activator [Transcription]
- iagB (STM2877): cell invasion protein [Cell wall/membrane/envelope biogenesis]
- sipB (STM2885): cell invasion protein [Function unknown]
- sicA (STM2886): surface presentation of antigens [Transcription]
- spaS (STM2887): surface presentation of antigens [Cell motility]
- spaR (STM2888): surface presentation of antigens [Intracellular trafficking, secretion, and vesicular transport]
- spaQ (STM2889): surface presentation of antigens [Intracellular trafficking, secretion, and vesicular transport]
- spaP (STM2890): surface presentation of antigens [Intracellular trafficking, secretion, and vesicular transport]
- spaO (STM2891): surface presentation of antigens [Cell motility]
- invJ (STM2892): surface presentation of antigens [Function unknown]
- invI (STM2893): surface presentation of antigens [Function unknown]
- invC (STM2894): surface presentation of antigens [Nucleotide transport and metabolism]
- invB (STM2895): surface presentation of antigens [Function unknown]
- invA (STM2896): invasion protein [Intracellular trafficking, secretion, and vesicular transport]
- invE (STM2897): invasion protein [Function unknown]
- invG (STM2898): outer membrane invasion protein [Cell motility]
- invH (STM2900): invasion protein [Function unknown]
- STM4257: putative inner membrane or exported
- STM4258: putative methyl-accepting chemotaxis protein [Intracellular trafficking, secretion, and vesicular transport]
- STM4259: putative ABC exporter outer membrane component-like protein [Cell wall/membrane/envelope biogenesis]
- STM4260: membrane permease [Cell wall/membrane/envelope biogenesis]
- STM4312: putative phage protein
- STM4313: putative cytoplasmic protein [Secondary metabolites biosynthesis, transport, and catabolism]
- STM4315: putative AraC-type DNA-binding domain-containing protein [Transcription]

iModulon: SPI1-1 iModulon
Category: Uncharacterized
